Gene set: basal cells 1 COPD Vs control
Species: Homo sapiens
Database: Enrichr library Enrichr Users Contributed Lists 2020
Set type: gene lists contributed by users
Resource: https://maayanlab.cloud/Enrichr

Genes (50):
- SCGB3A1 (secretoglobin family 3A member 1)
- PLAT (plasminogen activator, tissue type)
- SCPEP1 (serine carboxypeptidase 1)
- BHLHE41 (basic helix-loop-helix family member e41)
- MIA (MIA SH3 domain containing)
- CYREN (cell cycle regulator of NHEJ)
- PILRB (paired immunoglobin like type 2 receptor beta)
- AKR7A3 (aldo-keto reductase family 7 member A3)
- NSG1 (neuronal vesicle trafficking associated 1)
- BPIFA1 (BPI fold containing family A member 1)
- APOE (apolipoprotein E)
- AKR7L (aldo-keto reductase family 7 like (gene/pseudogene))
- RHOB (ras homolog family member B)
- CYBA (cytochrome b-245 alpha chain)
- GJA1 (gap junction protein alpha 1)
- RGCC (regulator of cell cycle)
- SOCS3 (suppressor of cytokine signaling 3)
- GLRX5 (glutaredoxin 5)
- FBXO32 (F-box protein 32)
- SELENOM (selenoprotein M)
- IL36G (interleukin 36 gamma)
- AKR7A2 (aldo-keto reductase family 7 member A2)
- VIM (vimentin)
- PLA2R1 (phospholipase A2 receptor 1)
- NEAT1 (nuclear paraspeckle assembly transcript 1)
- BPIFB1 (BPI fold containing family B member 1)
- SOX4 (SRY-box transcription factor 4)
- TAF10 (TATA-box binding protein associated factor 10)
- SAA1 (serum amyloid A1)
- PSCA (prostate stem cell antigen)
- CYB5R1 (cytochrome b5 reductase 1)
- NQO1 (NAD(P)H quinone dehydrogenase 1)
- SAA2 (serum amyloid A2)
- LY6D (lymphocyte antigen 6 family member D)
- S100A8 (S100 calcium binding protein A8)
- FAM89B (family with sequence similarity 89 member B)
- SYT8 (synaptotagmin 8)
- CYP1B1 (cytochrome P450 family 1 subfamily B member 1)
- SCGB1A1 (secretoglobin family 1A member 1)
- PCDH7 (protocadherin 7)
- SERPINB3 (serpin family B member 3)
- GCLM (glutamate-cysteine ligase modifier subunit)
- IFITM2 (interferon induced transmembrane protein 2)
- SMIM22 (small integral membrane protein 22)
- SELENOP (selenoprotein P)
- HTRA1 (HtrA serine peptidase 1)
- CTSC (cathepsin C)
- EFNA1 (ephrin A1)
- SERPINB4 (serpin family B member 4)
- IFITM3 (interferon induced transmembrane protein 3)
